Disease: hydranencephaly
Species: Homo sapiens
Database: Alliance of Genome Resources disease annotations
Description: A congenital condition where the greater portions of the cerebral hemispheres and CORPUS STRIATUM are replaced by CSF and glial tissue. The meninges and the skull are well formed, which is consistent with earlier normal embryogenesis of the telencephalon. Bilateral occlusions of the internal carotid arteries in utero is a potential mechanism. Clinical features include intact brainstem reflexes without evidence of higher cortical activity. (Menkes, Textbook of Child Neurology, 5th ed, p307)
Identifier: DOID:4626
Synonyms: Cerebral Hemispheres, Absence, Congenital; Congenital Absence of Cerebral Hemispheres; Hemihydranencephaly; Hydranencephaly with Proliferative Vasculopathy
Parent terms: is a anencephaly
Child terms with annotated genes: multinucleated neurons, anhydramnios, renal dysplasia, cerebellar hypoplasia and hydranencephaly (1); proliferative vasculopathy and hydranencephaly-hydrocephaly syndrome (4)
Evidence codes: IEA electronic annotation

Associated genes (1):
- CEP55 (centrosomal protein 55): implicated via orthology, IEA based on cep55l (Dre)

Further genes annotated to more specific terms (4):
FLVCR2, SLC7A3, SLC7A2, SLC7A1
